# WP_NOTCH_SIGNALING_WP61

Organism: Homo sapiens
Source: MSigDB 2026.2.Hs, WikiPathways

Notch signaling

Members (54):
RBPJ, NOTCH1, NUMBL, HDAC2, PIK3R2, SKP1, APH1A, DTX1, CUL1, NCSTN, HDAC1, NOTCH3, JAK2, APH1B, FBXW7, AKT1, SAP30, PSENEN, PSEN2, ITCH, ADAM17, HEY2, MTOR, NOTCH4, NCOR1,
DLL3, RING1, MAML3, TLE1, MAML2, JAG1, HES6, NOTCH2, SPEN, CIRSR, LCK, MAML1, SRC, FHL1, EP300, DLL4, DLL1, PIK3R1, NCOR2, MAGEA1, GSK3B, HES5, HES1, PSEN1, SNW1,
JAG2, STAT3, NFKB1, NUMB

Exact source: WP61
